KLKB1
Homo sapiens, Harmonizome dataset Pathway Commons Protein-Protein Interactions

kallikrein B, plasma (Fletcher factor) 1. Plasma prekallikrein is a glycoprotein that participates in the surface-dependent activation of blood coagulation, fibrinolysis, kinin generation and inflammation. It is synthesized in the liver and secreted into the blood as a single polypeptide chain. Plasma prekallikrein is converted to plasma kallikrein by factor XIIa by the cleavage of an internal Arg-Ile bond. Plasma kallikrein therefore is composed of a heavy chain and a light chain held together by a disulphide bond. The heavy chain originates from the amino-terminal end of the zymogen and contains 4 tandem repeats of 90 or 91 amino acids. Each repeat harbors a novel structure called the apple domain. The heavy chain is required for the surface-dependent pro-coagulant activity of plasma kallikrein. The light chain contains the active site or catalytic domain of the enzyme and is homologous to the trypsin family of serine proteases. Plasma prekallikrein deficiency causes a prolonged activated partial thromboplastin time in patients. [provided by RefSeq, Jul 2008] (NCBI Entrez Gene Database, 3818)

Link: http://www.ncbi.nlm.nih.gov/gene/3818
Set type: interacting protein
Association: protein-protein associations from low-throughput or high-throughput protein-protein interaction data
Measurement: association by data aggregation

Genes (15):
- IGF1 (insulin like growth factor 1)
- KNG1 (kininogen 1)
- MST1 (macrophage stimulating 1)
- C1QBP (complement C1q binding protein)
- MMP3 (matrix metallopeptidase 3)
- TFPI2 (tissue factor pathway inhibitor 2)
- IGFBP3 (insulin like growth factor binding protein 3)
- HGF (hepatocyte growth factor)
- PLAU (plasminogen activator, urokinase)
- PRCP (prolylcarboxypeptidase)
- HGFAC (HGF activator)
- F12 (coagulation factor XII)
- SERPINA5 (serpin family A member 5)
- PLAT (plasminogen activator, tissue type)
- MMP1 (matrix metallopeptidase 1)
